# endosome to plasma membrane protein transport

Organism: Sus scrofa
Source: Gene Ontology annotations
Aspect: biological process
Evidence codes: IBA biological aspect of ancestor; IEA electronic annotation

The directed movement of proteins from the endosome to the plasma membrane in transport vesicles.

Genes annotated directly (2):
- TRARG1 (trafficking regulator of GLUT4 (SLC2A4) 1): involved in, IBA; IEA
- VPS35 (VPS35 retromer complex component): involved in, IBA

Further genes annotated to more specific terms (5):
ERBIN, SCRIB, RAB11A, NSG1, GRIP2

Identifier: GO:0099638
Parent terms: is a intracellular protein transport; is a endocytic recycling; is a establishment of protein localization to plasma membrane; is a protein localization to plasma membrane
Child terms with annotated genes: neurotransmitter receptor transport, endosome to plasma membrane (6)
